Gene list: stratum basale
Species: Homo sapiens
Database: Harmonizome dataset TISSUES Text-mining Tissue Protein Expression Evidence Scores
Description: The deepest layer, as of the epidermis or the endometrium. In the epidermis it is a single layer of cells. In the endometrium it provides the regenerative tissue after menstrual loss of the functional layer. (BRENDA Tissue and Enzyme Source Ontology, BTO_0004680)
Set type: tissue
Association: protein-tissue associations from automated text-mining of biomedical literature
Measurement: association by text-mining

Genes (647):
KRT14 KRT5 IVL PTCH1 AMACR TP53 FLG KRT10 PCNA KRT8 KRT15 KRT16 KRT4 KRT1 LORICRIN KRT7 KRT13 EGFR CDH1 SMO KRT20 COL7A1 AR CD44 SHH
KLK3 FN1 KRT3 COL17A1 KRT17 MKI67 GJA1 ITGA6 CDKN2A ANKK1 DSG3 KITLG BNC1 ERBB2 CLEC2A DSG1 KRT34 BCL2 DSG2 GLI1 KRT19 AQP3 ACP3 DSC2 DSP
ABCG2 DSC3 KRT18 ESR1 NOTCH1 CCND1 KRT12 ITGB1 ELP1 ITGB4 GJB2 NGFR SDC1 TGFB1 MIB1 JUP FGF7 TNC MMP9 PDPN GLI2 PKP1 TGM1 OCLN HRAS
PTCH2 S100A2 PTGER4 ENO2 KRT86 MAP9 ASCL1 SLC2A1 KRT81 ITGA3 FOXJ1 MMP2 ALOX15B BAX ICAM1 DES IKBKG GJB5 CLDN1 CHGA NGF BMI1 ITGA9 KRT2 FGFR2
S100A6 ERBB3 VCL MUC5B TJP1 GSTA3 GSTA2 GSTA4 CDKN1A CD34 GSTA1 KRT6A TP63 GSTP1 DSC1 SCGB1A1 PGR INS PKP3 PTGS2 LINC03124 CSTA CLDN7 FGF2 TYR
OGFR MMP1 ERBB4 SPRR3 ALPG ALPL AKT1 XPA ALPP TERT KRT35 DNTT PHLDA1 DNAH8 GRIK4 CLDN18 GFAP GNAT3 CASP3 TGFB2 LAMB3 NES AQP5 LGALS3 KRT32
IGF1 LYPD3 CLDN11 KRT9 PIP HPGDS PTEN FASLG DNM2 NID1 CASP14 SFN JAG1 GLI3 SPRR1B FSCN3 S100A4 TFRC CD4 FSCN2 IL1A MET DST HMGN1 MCM7
CD109 PROM1 CTNNB1 GSTT4 GSTT1 ZNF396 MLANA TGFB3 AQP8 LONP1 JUN AQP7 BSG LRIG1 S100A1 NOTCH2NLA S100A7 NOTCH2 FAM53B FOS CYLD ENO1 POU2F3 MUC1 ABCA12
HHIP CDH2 NCAM1 IPO13 PAX6 UPK3A ODC1 CLDN6 GSTM1 TARBP1 H2BC11 CD151 TGFBR2 FGFR1 VDR CA2 ATP12A FGF1 ATP4A CTSD BIRC5 GJB3 HES5 CDK4 SOX2
STAT3 CD68 DLL1 KRT33B JAG2 SDCBP2 EPB41L4B ECM1 RMDN3 SSTR4 ESR2 ACP7 CFTR LGR5 PARD6B MMP7 GLB1 S100A11 PSCA HSPA4 RB1 RBMX SFXN3 BCL2L1 SRC
MDM2 SERPINB4 HBA2 SSTR3 SNORA25 SMAD2 SYP LGALS1 ANXA2 TFDP1 KLF5 MMP13 MMP3 HELZ CRABP2 HBA1 UBL7 NKX2-1 MITF EPCAM KCNJ10 HSD3B1 NPS NAALADL2 KRT38
S100A9 CYP1A1 ATP1B4 CDX2 FSCN1 FOXO4 CDKN1B FGF10 CRNKL1 PXN CCL27 HBEGF KRT31 TCHHL1 SSTR1 ZMYND10 CALCA MNX1 B3GAT1 TNF KRT85 MFSD1 AZGP1 GAP43 CLDN3
SH3GLB2 ITGA2 ARHGEF1 MTOR EBF4 CA3 NEUROG1 MAML2 LGR4 CALM3 CALM2 E2F4 CALM1 CD79A MSH2 KLF4 AREG DAG1 IL1B SLC7A5 PIN4 TAC1 ROPN1 NUMB PLG
SDC2 CTSB LGALS7B BRCA1 TLR7 MED30 RPP40 SPRR1A MYH11 TRAIP TMPRSS2 CCNB1 PDLIM7 CGN TACSTD2 BTG2 SSTR5 MMP11 SEBOX RARS1 HES6 NUP50P1 KRTAP11-1 SLC2A14 ASPH
HOXC13 ST7L CLDN4 KANK2 MMP14 MUC4 KRAS MIF CXCL8 CLCA2 FTL UGT2B17 LAMC2 BCAM NUP50 TGM3 OVOL2 CLDN10 MIR203A TFAP2A SOX9 CSPG4 LATS1 NUP93 HPD
FTH1 VCAN CD24 AQP10 TIMP1 DEK EPB41 ATP11A EPB41L5 NTF4 ITGB8 BMP4 LAMB2 CASR ESF1 TGM2 MLH1 ITGB6 MCM2 LAMA3 MYC KCNIP4 HSD17B1P1 MYL9 AQP1
MME WNT10B RASSF10 CD40 NRG3 PSIP1 PLAU KLF10 IGF1R LLGL1 SDF4 PANX3 CTSS CDH3 SERPINB13 GATA3 APLP2 CYP2D7 TBATA RNGTT IFNA1 ITGB7 SLC12A2 GPR19 HOXC4
CNTLN KDM7A E2F6 GJB6 RBP1 SPINT1 ITGA4 CYP2D6 TRPV1 XPC MOAP1 TP73 CD9 IL6 APOD WWC1 HMGN2 DDB1 PTGS1 CHRNA3 DNASE1 MUC7 LYZ F2RL1 ITGA10
H3-7 HEY1 AQP4 CLDN8 F8 FOSB H3-3B S100P H3-3A GPHRB FOSL1 NOTCH4 FREM3 MMRN2 TOM1L1 MMP10 B2M SMNDC1 ANXA1 DDR1 TYRP1 MFGE8 PDGFRL PANX2 GPHRA
GALNT6 SNRPA1 THY1 ZFHX3 ITGB2 LOX GJA8 LGALS7 TNFRSF1A POLR2G MAFB ATF3 MIA3 PLOD1 PLIN2 TMEM45A SUFU HOXB7 RPL23A HAS3 PIBF1 MC1R CDSN CEACAM6 CTSH
KRTDAP ILK SAP30 AXIN2 NPY NR3C1 MED10 ACTG1 CD36 RPTN NOTCH3 KRT36 G6PD PLEC RNF139 NRAS PPL KDM1A FOLH1 CYP4F8 CYTIP PARD6A MCAM SRY PAM
MAPK9 TRIM2 AMOTL2 H2AX PKD1L3 ADCY2 LRP5 FURIN ERCC2 ATM GSN GPM6B LMAN1 CTAG1A HRNR VCAM1 DSEL SEMG2 S100A8 CARD14 SELE ABCA5 VEGFA NOP53 DKK3
SOD2 GJC1 PKP2 TCHH NKX2-8 CLCN3 SLC16A1 PLEKHM3 CDH13 PLCB2 IGFBP3 XIAP CENPF P2RY2 LAMA5 LDB1 SCARB2 TLR9 ALDH1A3 RXRA NUTM1 TDRD6 CRB1 LFNG DDB2
ATP1B2 SCARB1 CTAG1B C3 SH3GLB1 SUSD2 ADAM10 LRRC26 FXYD4 AGTR2 EPB41L3 SERPINB1 LGI3 DEFB103B TAP1 PYGB FHIT PYGL GJB1 MIR145 IFI35 RGPD1 FANCB KLK7 GNAO1
PYGM NAV3 AK2 UGT2B15 ST3GAL1 PALS1 CDKN2B SKP2 STAU2 ITGA5 KRT33A PPA2 SLC2A11 CALB2 RFX3 CIB1 CDH10 TRERF1 NEUROD1 SENP3 MSMB CSTB MYO3A INSR TRIM29
PTBP3 ARF6 PLAG1 GOLM1 KRT37 PANX1 GJA4 UGT2B11 YBX1 HLA-DRB4 CDK2 SLC26A8 CRB3 HELLS CRB2 CHRNB1 FOXM1 CLDN12 SUMO3 DLK1 UBE2T GSTO2
